Organism: Homo sapiens
Source: GenCC gene-disease validity submissions

Genes (1):
- POLR1A (RNA polymerase I subunit A): limited (autosomal recessive, Ambry Genetics); moderate (autosomal recessive, PanelApp Australia) PMID:25913037 PMID:28051070

Disease: leukodystrophy, hypomyelinating, 27
Identifier: MONDO:0958018
